# Abnormal Autopod Morphology (MP:0000572)

Organism: Mus musculus
Source: Enrichr library KOMP2 Mouse Phenotypes 2022
Set type: genes associated with a phenotype
Resource: https://www.mousephenotype.org/

Genes (13):
- Ajuba (ajuba LIM protein)
- Bmpr1b (bone morphogenetic protein receptor, type 1B)
- C1qc (complement component 1, q subcomponent, C chain)
- Cckbr (cholecystokinin B receptor)
- Dnase1l2 (deoxyribonuclease 1-like 2)
- Fbn2 (fibrillin 2)
- Fgf20 (fibroblast growth factor 20)
- Hpf1 (histone PARylation factor 1)
- Il2rb (interleukin 2 receptor, beta chain)
- Mysm1 (myb-like, SWIRM and MPN domains 1)
- Pitx1 (paired-like homeodomain transcription factor 1)
- Slc36a2 (solute carrier family 36 (proton/amino acid symporter), member 2)
- Twist1 (twist basic helix-loop-helix transcription factor 1)
